GO term: otic vesicle formation
Species: Sus scrofa
Database: Gene Ontology annotations
Description: The process resulting in the transition of the otic placode into the otic vesicle, a transient embryonic structure formed during development of the vertebrate inner ear.
Identifier: GO:0030916
Synonyms: otocyst biosynthesis; otocyst formation
Parent terms: is a epithelial tube formation; part of otic vesicle morphogenesis
Aspect: biological process
Evidence codes: ISS sequence or structural similarity

Genes annotated directly (1):
- SOX9 (SRY-box transcription factor 9): involved in, ISS
